Organism: Canis lupus familiaris
Source: Gene Ontology annotations
Aspect: biological process
Evidence codes: IBA biological aspect of ancestor; IEA electronic annotation

Genes annotated directly (2):
- SNAI2 (snail family transcriptional repressor 2): involved in, IEA
- KANK2 (KN motif and ankyrin repeat domains 2): involved in, IBA; IEA

GO term: negative regulation of vitamin D receptor signaling pathway
Any process that stops, prevents, or reduces the frequency, rate or extent of the vitamin D receptor signaling pathway activity.
Identifier: GO:0070563
Synonyms: down regulation of vitamin D receptor signaling pathway; down-regulation of vitamin D receptor signaling pathway; downregulation of vitamin D receptor signaling pathway; negative regulation of VDR signaling pathway; negative regulation of VDR signalling pathway; negative regulation vitamin D receptor signalling pathway
Parent terms: is a regulation of vitamin D receptor signaling pathway; is a negative regulation of intracellular signal transduction
Regulates: negatively regulates vitamin D receptor signaling pathway
